Organism: Arabidopsis thaliana
Source: Gene Ontology annotations
Aspect: molecular function
Evidence codes: IDA direct assay; IEA electronic annotation

Genes annotated directly (2):
- LOX5 (PLAT/LH2 domain-containing lipoxygenase family protein): enables, IDA PMID:18949503; IDA PMID:21372125; IEA
- LOX1 (lipoxygenase 1): enables, IDA PMID:18949503; IDA PMID:21372125; IEA

GO term: linoleate 9S-lipoxygenase activity
Catalysis of the reaction: linoleate + O2 = (9S,10E,12Z)-9-hydroperoxy-10,12-octadecadienoate.
Identifier: GO:1990136
Synonyms: linoleate:oxygen 9S-oxidoreductase activity
Parent terms: is a oxidoreductase activity, acting on single donors with incorporation of molecular oxygen, incorporation of two atoms of oxygen
